Organism: Drosophila melanogaster
Source: Alliance of Genome Resources disease annotations
Evidence codes: IEA electronic annotation

Associated genes (1):
- Tmem63 (Transmembrane protein 63): implicated via orthology, IEA based on TMEM63B (Hsa)

Disease: lung-brain developmental disorder
A syndrome characterized by early-onset respiratory distress, chronic hypoxemia, diffuse parenchymal lung abnormalities on chest imaging, and developmental delay, with speech and language development more severely affected, that has material basis in homozygous or compound heterozygous mutations in the TMEM63B gene on chromosome 6p21.
Identifier: DOID:0070804
Synonyms: LBDD
Parent terms: is a autosomal recessive disease; is a syndrome; is a lung disease; is a Developmental Disabilities
